Organism: Homo sapiens
Source: Harmonizome dataset Tabula Sapiens Gene-Cell Associations
Set type: cell type
Association: gene-cell type associations by differential expression of gene across cell types
Measurement: gene expression by RNA-seq

Genes (100):
JSRP1 DERL3 SPAG4 JCHAIN SSR4 DNAAF1 MZB1 FKBP11 AMPD1 TNFRSF17 MEI1 BRSK1 SEC11C CD38 PIM2 TNFRSF18 CRYBA4 PAQR6 TTN PRPS2 PRDX4 PEBP4 ABCA3 NAPSA TPM1
SDF2L1 CACNA2D2 HBA2 LAMP3 HBA1 TAS1R3 TXNDC5 NRL KHK ZG16B HERPUD1 ACP5 AMY2B ABCB9 AGMAT ASB2 CSTB SLC8A1 KLK1 APOC1 SFTPD SLAMF7 GATM ERP27 SFTA2
SLC25A4 CHST2 APOA1 CCL18 ENPP3 NEBL TGFBR3L PGAM2 CNFN ZNF215 CRYZ COL11A2 AKR1B1 PKIA LPCAT1 LRRK2 MACROD2 RASGRF1 OBSCN EMC10 DOK4 GSTM3 GCHFR NAV1 ABCG2
C1QB MARCO CRYL1 PLA2G1B ALDH1B1 CSTA PDZK1IP1 WNT5B ALPK3 LY96 CLIC3 FILIP1 TP53INP1 SFTPC CMBL PKP2 FDX1 GNG7 HHIP SLC22A31 PEG10 SFTPB SNTA1 OBP2A ITGA8

Gene list: Lung-plasma cell
plasma cell from lung associated with CL_0000786 (Tabula Sapiens)
